Organism: Pseudomonas aeruginosa PAO1
Source: Gene Ontology annotations
Aspect: molecular function
Evidence codes: IEA electronic annotation

Genes annotated directly (3):
- gbuA (guanidinobutyrase): enables, IEA
- gpuA (guanidinopropionase): enables, IEA
- PA0444 (allantoate amidohydrolase): enables, IEA

Further genes annotated to more specific terms (10):
aguA alc arcA aruB aruF aruG PA1140 PA1195 PA3175 PA5106

GO term: hydrolase activity, acting on carbon-nitrogen (but not peptide) bonds, in linear amidines
Catalysis of the hydrolysis of any non-peptide carbon-nitrogen bond in a linear amidine, a compound of the form R-C(=NH)-NH2.
Identifier: GO:0016813
Parent terms: is a hydrolase activity, acting on carbon-nitrogen (but not peptide) bonds
Child terms with annotated genes: allantoicase activity (1); protein-arginine deiminase activity (1); agmatinase activity (1); N-succinylarginine dihydrolase activity (3); dimethylargininase activity (1); arginine deiminase activity (1); agmatine deiminase activity (1); allantoate deiminase activity (1); guanidinobutyrase activity (2); guanidinopropionase activity (2); formimidoylglutamase activity (1); formimidoylglutamate deiminase activity (1); ureidoglycine aminohydrolase activity (1)
